Organism: Schizosaccharomyces pombe
Source: Gene Ontology annotations
Aspect: biological process
Evidence codes: IMP mutant phenotype

Genes annotated directly (1):
- gef3 (RhoGEF for Cdc42/Rho3/Rho4 (Gef3)): involved in, IMP (has input agn1) PMID:25411334; IMP (has input eng1) PMID:25411334

GO term: regulation of protein localization to cell division site involved in cell separation after cytokinesis
Any regulation of protein localization to cell division site that is involved in cell separation after cytokinesis.
Identifier: GO:1905391
Synonyms: regulation of protein localisation to cell division site involved in cell separation after cytokinesis; regulation of protein localisation to cell division site involved in cell separation following cytokinesis; regulation of protein localisation to cell division site involved in mitotic cytokinetic cell separation
Parent terms: is a regulation of protein localization to cell division site; part of septum digestion after cytokinesis
